Organism: Mus musculus
Source: Rat Genome Database disease ontology annotations
Further genes annotated only to more specific terms: 6439
Evidence codes: EXP inferred from experiment; IAGP association of genotype and phenotype; IMP mutant phenotype; ISO sequence orthology

Genes annotated directly (100):
- Abcb4 (ATP-binding cassette, sub-family B member 4): ISO from CTD PMID:29808285
- Acta2 (actin alpha 2, smooth muscle, aorta): ISO from CTD PMID:11738102
- Afp (alpha fetoprotein): ISO from CTD PMID:16965562
- Ahr (aryl-hydrocarbon receptor): ISO from CTD PMID:20961953
- Alad (aminolevulinate, delta-, dehydratase): ISO from CTD PMID:24631795
- Aldh1a1 (aldehyde dehydrogenase family 1, subfamily A1): ISO from CTD PMID:31651977
- Aldh2 (aldehyde dehydrogenase 2, mitochondrial): susceptibility, ISO PMID:16408483
- Alox5ap (arachidonate 5-lipoxygenase activating protein): ISO from CTD PMID:19784758
- Alpl: ISO from CTD PMID:19784758
- Amacr (alpha-methylacyl-CoA racemase): ISO from CTD PMID:12512044
- Apc (APC, WNT signaling pathway regulator): ISO from CTD PMID:35362542
- Arg1: ISO PMID:16872590
- Asah2 (N-acylsphingosine amidohydrolase 2): ISO from CTD PMID:15946935
- Ass1 (argininosuccinate synthetase 1): ISO from CTD PMID:31651977
- Atp7b (ATPase, copper transporting, beta polypeptide): ISO from CTD PMID:21364284
- Bcl2l1 (BCL2-like 1): ISO from CTD PMID:19784758
- Cck (cholecystokinin): ISO from CTD PMID:19784758
- Ccl2 (C-C motif chemokine ligand 2): ISO from CTD PMID:17125873
- Ccr1 (C-C motif chemokine receptor 1): ISO from CTD PMID:19784758
- Ccr2 (C-C motif chemokine receptor 2): ISO from CTD PMID:12845637
- Cd3d (CD3 antigen, delta polypeptide): ISO from CTD PMID:19784758
- Cd79b (CD79B antigen): ISO from CTD PMID:19784758
- Cd86 (CD86 antigen): ISO from CTD PMID:19784758
- Clec4b2 (C-type lectin domain family 4, member b2): EXP from CTD PMID:19784758
- Col3a1 (collagen, type III, alpha 1): ISO from CTD PMID:11738102
- Cpox (coproporphyrinogen oxidase): susceptibility, ISO PMID:7849704
- Crispld2 (cysteine-rich secretory protein LCCL domain containing 2): ISO from CTD PMID:19784758
- Csf3 (colony stimulating factor 3 (granulocyte)): ISO from CTD PMID:19429242
- Cxcr2 (C-X-C motif chemokine receptor 2): ISO from CTD PMID:35961375
- Cyp1a2 (cytochrome P450, family 1, subfamily a, polypeptide 2): ISO from CTD PMID:12969438
- Cyp2e1 (cytochrome P450, family 2, subfamily e, polypeptide 1): ISO PMID:19352025; ISO PMID:20392357; ISO PMID:23002367 | treatment, ISO PMID:21425780
- Cyp7b1 (cytochrome P450, family 7, subfamily b, polypeptide 1): ISO from CTD PMID:9802883
- Ddah1 (dimethylarginine dimethylaminohydrolase 1): ISO from CTD PMID:19784758
- Dnaja2 (DnaJ heat shock protein family (Hsp40) member A2): ISO PMID:15270078
- Dpyd (dihydropyrimidine dehydrogenase): ISO PMID:10348793
- Eno3 (enolase 3, beta muscle): ISO from CTD PMID:19784758
- Fah (fumarylacetoacetate hydrolase): IMP PMID:7545495
- Fas (Fas cell surface death receptor): treatment, ISO PMID:29852394
- Fasl (Fas ligand): treatment, ISO PMID:29852394
- Gabrr2 (gamma-aminobutyric acid type A receptor subunit rho 2): ISO from CTD PMID:19784758
- Ggt1 (gamma-glutamyltransferase 1): ISO from CTD PMID:19784758
- Glul (glutamate-ammonia ligase): ISO PMID:31335486 | disease progression, ISO PMID:23362937
- Gng8 (guanine nucleotide binding protein (G protein), gamma 8): ISO from CTD PMID:19784758
- Gpt (glutamic pyruvic transaminase, soluble): ISO from CTD PMID:25455894
- Grk5 (G protein-coupled receptor kinase 5): ISO from CTD PMID:19784758
- Gstp1 (glutathione S-transferase, pi 1): susceptibility, ISO PMID:12297838
- Gstt1 (glutathione S-transferase, theta 1): ISO PMID:21968078
- H2-Oa (histocompatibility 2, O region alpha locus): ISO from CTD PMID:19784758
- Hfe (homeostatic iron regulator): ISO PMID:30651232
- Hk3 (hexokinase 3): ISO from CTD PMID:19784758
- Hmox1 (heme oxygenase 1): ISO from CTD PMID:16964402
- Hpgds (hematopoietic prostaglandin D synthase): ISO from CTD PMID:19784758
- Hspa1a (heat shock protein family A (Hsp70) member 1A): ISO from CTD PMID:19784758
- Il11 (interleukin 11): ISO from CTD PMID:16964402
- Il1r2 (interleukin 1 receptor, type II): ISO from CTD PMID:19784758
- Il1rap (interleukin 1 receptor accessory protein): ISO from CTD PMID:19784758
- Il9r (interleukin 9 receptor): ISO from CTD PMID:19784758
- Ins2 (insulin II): ISO from CTD PMID:29684222
- Itgb6 (integrin beta 6): ISO from CTD PMID:18221819
- Jup (junction plakoglobin): ISO from CTD PMID:19784758
- Krt18 (keratin 18): severity, ISO PMID:17306787
- Lat (linker for activation of T cells): ISO from CTD PMID:19784758
- Ltb4r1 (leukotriene B4 receptor 1): ISO from CTD PMID:19784758
- Mbl2 (mannose-binding lectin (protein C) 2): ISO PMID:19467940
- Mdm2 (MDM2 proto-oncogene): onset, ISO PMID:14555611
- Mmp9 (matrix metallopeptidase 9): ISO from CTD PMID:19784758
- Mthfr (methylenetetrahydrofolate reductase): ISO from CTD PMID:16877991
- Mx1 (MX dynamin-like GTPase 1): ISO PMID:28139728
- Myom1 (myomesin 1): ISO from ClinVar PMID:25741868
- Nfkb1 (nuclear factor of kappa light polypeptide gene enhancer in B cells 1, p105): ISO from CTD PMID:15743782
- Nos2 (nitric oxide synthase 2, inducible): ISO from CTD PMID:19784758
- Npc1 (NPC intracellular cholesterol transporter 1): ISO from CTD PMID:24901380
- Nqo1 (NAD(P)H dehydrogenase, quinone 1): ISO from CTD PMID:16610002
- Nr1h2 (nuclear receptor subfamily 1, group H, member 2): IMP PMID:21815813
- Nr1h4 (nuclear receptor subfamily 1, group H, member 4): ISO from CTD PMID:22130247
- Nrp1 (neuropilin 1): ISO from CTD PMID:19784758
- Prkcsh (protein kinase C substrate 80K-H): ISO PMID:12529853
- Rac1 (Rac family small GTPase 1): ISO from CTD PMID:17058265
- Rnase6 (ribonuclease, RNase A family, 6): ISO from CTD PMID:19784758
- Sc5d (sterol-C5-desaturase): ISO from CTD PMID:12189593
- Sco1 (SCO1 cytochrome c oxidase assembly protein): ISO from CTD PMID:23345593
- Serpine1 (serine (or cysteine) peptidase inhibitor, clade E, member 1): ISO from CTD PMID:29684222
- Slco1a1 (solute carrier organic anion transporter family, member 1a1): EXP from CTD PMID:22461449
- Socs1 (suppressor of cytokine signaling 1): ISO from CTD PMID:15197228
- Socs3 (suppressor of cytokine signaling 3): ISO from CTD PMID:19784758
- Sod1 (superoxide dismutase 1, soluble): ISO from CTD PMID:17877538
- Sort1 (sortilin 1): ISO from CTD PMID:28453831
- Srsf5 (serine and arginine-rich splicing factor 5): ISO from CTD PMID:19784758
- Ssu72 (Ssu72 RNA polymerase II CTD phosphatase homolog (yeast)): IAGP from MouseDO
- St8sia1 (ST8 alpha-N-acetyl-neuraminide alpha-2,8-sialyltransferase 1): ISO from CTD PMID:19784758
- Sult1e1 (sulfotransferase family 1E, member 1): ISO from CTD PMID:25922074
- Tgm1 (transglutaminase 1, K polypeptide): ISO from CTD PMID:19784758
- Thbd (thrombomodulin): ISO PMID:19487933
- Timp3 (tissue inhibitor of metalloproteinase 3): ISO from CTD PMID:19784758
- Tm4sf4 (transmembrane 4 superfamily member 4): ISO from CTD PMID:17069928
- Tnf (tumor necrosis factor): ISO PMID:11389006; ISO from CTD PMID:15946935
- Trem1 (triggering receptor expressed on myeloid cells 1): ISO from CTD PMID:12651611
- Trmu (tRNA 5-methylaminomethyl-2-thiouridylate methyltransferase): IAGP from MouseDO
- Txn1 (thioredoxin 1): ISO from CTD PMID:16996028
- Tyrobp (TYRO protein tyrosine kinase binding protein): ISO from CTD PMID:12651611

Shown not to apply (1):
- Cyp2e1 : no association, ISO PMID:17950035

Disease: liver disease
Pathological processes of the LIVER.
Identifier: DOID:409
Synonyms: disorder of liver; hepatic disorder; liver diseases; Liver Dysfunction; Liver Dysfunctions
Parent terms: is a endocrine system disease; is a hepatobiliary disease
Child terms with annotated genes: glycogen storage disease IX (4); tyrosinemia type II (1); polycystic liver disease (12); renal-hepatic-pancreatic dysplasia (2); immunodeficiency 90 (1); hepatic fibrosis (9); liver glycogen storage disease (2); alcohol-associated liver disease (169); craniofaciocardiohepatic syndrome (1); mitochondrial DNA depletion syndrome 6 (1); immunoglobulin light chain amyloidosis (4); COACH syndrome (5); hepatorenal syndrome (5); alveolar echinococcosis (5); clonorchiasis (4); opisthorchiasis (3); cystic echinococcosis (6); intrahepatic cholestasis (144); hepatitis (318); hepatic vascular disease (80); glycogen storage disease VI (1); liver cirrhosis (1200); Wilson disease (45); hepatopulmonary syndrome (9); Focal Nodular Hyperplasia (7); Pseudo-TORCH Syndrome 2 (1); GROWTH RETARDATION, INTELLECTUAL DEVELOPMENTAL DISORDER, HYPOTONIA, AND HEPATOPATHY (1); INTERSTITIAL LUNG AND LIVER DISEASE (1); Liver Abscess (6); Parasitic Liver Diseases (26); Phosphoenolpyruvate Carboxykinase Deficiency (2); Hepatic Insufficiency (173); Hepatomegaly (155); Hepatic Porphyrias (20); Severe Congenital Liver Disease (1); Liver Neoplasms (5389); Carnitine Palmitoyltransferase II Deficiency, Infantile (1); Trichohepatoneurodevelopmental Syndrome (1); Liver Injury (567); Zellweger syndrome (31); visceral leishmaniasis (35); steatotic liver disease (420); toxocariasis (3)
